# fd59A (forkhead domain 59A)

Organism: Drosophila melanogaster
Source: GTRD 18.06
Method: at least one ChIP-seq meta-cluster of the factor in the promoter, -1000 to +100 bp from the transcription start site

Bound genes (395):
CG31174, Fhos, Dpp10, Mal-A5, CG14968, CR42490, CG10433, Ank2, tRNA:Leu-CAA-2-2, Dic1, dpr20, asRNA:CR43257, CG42524, CR15345, CG13921, amon, lncRNA:CR45643, rdgC, Trp1, Fatp2, wtrw, CHES-1-like, CG2608, loco, Elp6,
lncRNA:CR44681, CG13631, prage, PAN3, lncRNA:CR45234, Ptpmeg2, FBgn0265180, phr6-4, FBgn0086031, orb2, Sesn, Acbp1, CG7943, Sqor, RapGAP1, fs(1)h, Tina-1, TP53INP, CG32100, CG32687, CG2865, CG2258, CG3842, Atet, CG32767,
Ucp4A, PIG-G, CG17726, CG13016, Zasp52, px, CG10428, trol, CG32512, CG3009, CG15822, CG32982, FBgn0021818, for, GNBP3, elav, chif, Hsp27, spri, mir-2491, Alp12, ben, Inx2, bbx, CG2004,
Rtnl1, Nepl19, lncRNA:CR32636, CG9522, Gapdh2, Poxm, Dh31-R, CG9801, lin-52, CG34221, Mgstl, grh, Mkk4, HmgZ, Dyro, blot, CG13919, Fsn, stv, CG12268, Kal1, Obp99b, FBgn0028336, MRP, ZnT63C,
Sptr, Btk, CG6966, Mec2, CG17778, sgg, tin, gce, IntS6, scny, CG9004, CG11151, Piezo, CG2930, CG12643, CG43658, msi, E(spl)mdelta-HLH, mlt, CG13101, Reph, by, CG4766, lncRNA:CR43716, Msp300,
Pgk, CG3655, CG15211, Amun, asRNA:CR45538, bib, CG13047, CG15529, CG18622, Tak1, CG10527, yin, CG8788, Timp, CG17294, E(z), CG11723, lncRNA:CR45668, lncRNA:CR44537, CG5254, CG14100, CG4496, lncRNA:CR44149, PTPMT1, aru,
sea, Nepl20, Dpit47, CG1208, Hers, stg, lncRNA:CR42657, tty, twz, l(1)G0320, lncRNA:CR45820, lncRNA:CR44619, CG42268, Hs3st-A, CG13390, cic, CG10602, Pde6, SP2353, FBgn0265191, MYPT-75D, sick, CG43736, CG13933, CG2246,
CG42808, Reck, Keap1, CG13931, CG12935, CG45544, CG10555, CG1142, sbb, alphaCOP, Hpf1, shep, CG4586, alc, CG42353, Pex11ab, Rnp4F, Mcad, DNaseII, CG12075, eIF2Bbeta, cib, CG43783, MFS10, Fbxl4,
CG13038, CG1635, RpS28b, Hex-A, CG15019, ds, CHMP2B, CG17896, tutl, fw, tRNA:Met-CAT-1-2, fliI, FBgn0259700, CG5758, cu, CngA, brwl, Sk2, mamo, CG32115, CG15172, CG13018, Reg-5, pdgy, ph-p,
FBgn0003328, Tcs5, Pih1D1, CG8034, mrt, Samuel, Ent2, Pax, CG6511, Pgant9, lncRNA:CR44605, puc, RpS5a, CG10237, CG44569, lncRNA:CR31044, SLIRP2, Stt3A, Ugalt, CG8142, lncRNA:CR43837, asRNA:CR45270, tnc, Syx4, lncRNA:CR45650,
cry, scaRNA:MeU5-C46, Setd3, Chchd2, lncRNA:CR43963, asRNA:CR45868, org-1, Ldh, asRNA:CR46264, Dp, mRpL23, Tsp5D, mgl, Sarm, lncRNA:CR44709, sha, Gprk2, Hexo2, sdk, lncRNA:CR44091, CG15628, FBgn0019643, nej, PolD2, CG2772,
CG17075, lncRNA:CR44498, Phyhd1, lncRNA:CR42794, CG5910, CG11041, CG13204, nebu, Rab5, Cpr62Ba, CG15771, prtp, shop, pigs, CG15365, CG1785, CG44286, ASPP, P5CDh1, dnc, Bacc, CG31431, eIF4EHP, CG10747, CG1607,
CG18128, bowl, B4, lncRNA:CR43704, tRNA:Gln-TTG-2-1, nord, CG34056, Dus2, htk, C1GalTA, sds22, app, rt, Rme-8, PNPase, asRNA:CR44429, Trmt6, CG13085, CG8320, Treh, Mer, Tbcd, Tgi, Pyroxd1, Act5C,
nrv1, Drat, l(2)k01209, asRNA:CR43243, moody, Tsp42El, lncRNA:CR44547, tou, stumps, CG13501, CG10165, Sidpn, pod1, CG34417, CG6330, fz3, CG13058, CG1888, CG9815, RpL32, cnc, unc-5, CBP, CG1907, out,
lncRNA:CR44699, Adgf-A2, CG31145, CG18428, E23, lncRNA:CR34335, CG15784, CG30411, CG32022, Rtel1, CG17834, bves, Lip4, asRNA:CR44512, Msr-110, Kah, Cht7, bip1, ND-ASHI, CG5953, larp, fray, melt, lncRNA:CR44723, magu,
osp, CG1602, Cnep1r2, rgn, chas, Hrd3, CG32182, lncRNA:CR44365, CG7694, sm, lncRNA:CR43287, AnxB10, GstT4, Brf, CG5555, CG5535, CG3638, lncRNA:CR45054, RluA-1, AMPdeam
